Osgoodomys banderanus: curated Gene Ontology annotations
Source: UniProt-GOA
Evidence codes: ISS sequence or structural similarity

mitochondrial inner membrane (cellular component, GO:0005743)
- MT-ND3 (NADH-ubiquinone oxidoreductase chain 3): located in, ISS

mitochondrial electron transport, NADH to ubiquinone (biological process, GO:0006120)
- MT-ND3: involved in, ISS

NADH dehydrogenase (ubiquinone) activity (molecular function, GO:0008137)
- MT-ND3: enables, ISS
